mir-4435
Homo sapiens, miEAA, miRBase Family precursor

microRNAs (2):
hsa-mir-4435-1, hsa-mir-4435-2
